# substance P receptor binding

Organism: Sus scrofa
Source: Gene Ontology annotations
Aspect: molecular function
Evidence codes: IBA biological aspect of ancestor

Binding to a substance P receptor.

Genes annotated directly (1):
- TAC1 (tachykinin precursor 1): enables, IBA

Identifier: GO:0031835
Synonyms: neurokinin-1 receptor binding
Parent terms: is a neurokinin receptor binding
